Set: GOBP_POSITIVE_REGULATION_OF_UTERINE_SMOOTH_MUSCLE_CONTRACTION
Species: Homo sapiens
Database: MSigDB 2026.2.Hs, GO biological process
Description: positive regulation of uterine smooth muscle contraction
Exact source: GO:0070474

Members (8):
OXT, ABAT, OXTR, GPER1, ADRA2B, TACR3, TACR2, TACR1
